Relations of Homo sapiens DNMT3B in curated interaction databases, through Pathway Commons

DNMT3B interacts with ADIPOQ (BIND) [PMID 15688037]; AP2M1 (IntAct) [PMID 37219487]; APEX1 (BioGRID) [PMID 28986522]; ARPC4 (BIND) [PMID 15688037]; BACH1 (BioGRID) [PMID 25219500]; BAZ2A (BioGRID) [PMID 16085498]; BCOR (BioGRID) [PMID 23658227]; CBX1 (BIND/BioGRID/HPRD) [PMID 12867029, 15120635, 20923784]; CBX3 (BIND/BioGRID) [PMID 15120635, 20923784]; CBX5 (BIND/BioGRID/HPRD) [PMID 12867029, 15120635, 17470536, 20923784]; CCDC14 (BIND) [PMID 15688037]; CDC73 (BioGRID) [PMID 21406692]; CDK15 (IntAct/BioGRID) [PMID 30021884]; CDK4 (BIND) [PMID 9482104]; CDK6 (BIND) [PMID 9482104]; CHD4 (BioGRID) [PMID 23708667]; CHD8 (BioGRID) [PMID 25219500]; CLASP2 (BIND) [PMID 15688037]; CMTM6 (IntAct/BioGRID) [PMID 21900206]; CREB1 (BioGRID) [PMID 19786833]; CTDSPL (BIND) [PMID 15688037]; CTR9 (BioGRID) [PMID 21406692]; CUL1 (BioGRID) [PMID 20847044]; CUL2 (BioGRID) [PMID 20847044]; CUL3 (BioGRID) [PMID 20847044].
DNMT3B interacts with CUL4A (BioGRID) [PMID 20847044]; CUL4B (BioGRID) [PMID 24292684]; CUL5 (BioGRID) [PMID 20847044]; DDB1 (BioGRID) [PMID 24292684]; DHX9 (IntAct/BioGRID) [PMID 30021884]; DNMT1 (BIND/IntAct/BioGRID/HPRD) [PMID 12145218, 12867029, 15120635, 21406692, 22094255, 27728808 and 1 more]; DNMT3A (IntAct/BioGRID/HPRD) [PMID 12145218, 12867029, 14752048, 16331260, 16682412, 20923784 and 3 more]; DNMT3L (BIND/BioGRID/HPRD) [PMID 11934864, 12777184, 15105426, 17687327, 24952347]; DUSP23 (IntAct/BioGRID) [PMID 21900206]; EED (IntAct/BioGRID/HPRD) [PMID 16357870, 22094255]; EEF1A2 (BioGRID) [PMID 33961781]; EHMT2 (IntAct/DIP) [PMID 18953337]; EPHA3 (BIND) [PMID 15688037]; EPHB1 (BioGRID) [PMID 19786833]; EZH2 (IntAct/BioGRID/HPRD) [PMID 16357870, 22094255, 24074865, 25531315, 27728808]; FHIT (BIND) [PMID 15688037]; FOXM1 (BioGRID) [PMID 28387346]; GAP43 (BIND) [PMID 15688037]; GATA4 (BioGRID) [PMID 35182466]; H1-1 (BioGRID) [PMID 20923784]; H2AX (BioGRID) [PMID 28242625]; H3C1 (BioGRID) [PMID 26912663]; H3C10 (BioGRID) [PMID 26912663]; H3C11 (BioGRID) [PMID 26912663]; H3C12 (BioGRID) [PMID 26912663].
DNMT3B interacts with H3C2 (BioGRID) [PMID 26912663]; H3C3 (BioGRID) [PMID 26912663]; H3C4 (BioGRID) [PMID 26912663]; H3C6 (BioGRID) [PMID 26912663]; H3C7 (BioGRID) [PMID 26912663]; H3C8 (BioGRID) [PMID 26912663]; HDAC1 (BIND/BioGRID/HPRD) [PMID 12202768, 15120635, 15148359, 16331260, 23708667]; HDAC2 (BIND/BioGRID/HPRD) [PMID 15120635, 23708667]; HELLS (BioGRID) [PMID 17967891]; HESX1 (BIND) [PMID 15688037]; HIC1 (BioGRID) [PMID 27720955]; KCNAB1 (BIND) [PMID 15688037]; KIF4A (BioGRID) [PMID 15148359]; L1TD1 (IntAct) [PMID 25702638]; LEO1 (BioGRID) [PMID 21406692]; LRP5 (BioGRID) [PMID 33961781]; LRP6 (BioGRID) [PMID 33961781]; LTF (BIND) [PMID 15688037]; MACROH2A1 (BioGRID) [PMID 28242625]; MAFG (BioGRID) [PMID 25219500]; MAGOH (IntAct/BioGRID) [PMID 26496610]; MANF (BIND) [PMID 15688037]; MAP1LC3B (IntAct/BioGRID) [PMID 21900206]; MAPKAPK3 (BIND) [PMID 15688037]; MBD4 (BioGRID) [PMID 18452947].
DNMT3B interacts with MECP2 (HPRD) [PMID 16331260]; MKRN2 (BIND) [PMID 15688037]; MLH1 (BIND) [PMID 15688037]; MME (BIND) [PMID 15688037]; MTA1 (BioGRID) [PMID 23708667]; MTA2 (BioGRID) [PMID 23708667]; NCAPG (BioGRID/HPRD) [PMID 15148359]; NEDD8 (BioGRID) [PMID 20847044]; NRIP1 (IntAct/BioGRID) [PMID 17972916]; PAF1 (BioGRID) [PMID 21406692]; PAM16 (IntAct/BioGRID) [PMID 21900206]; PARP1 (IntAct) [PMID 27728808]; PCDHA4 (BioGRID) [PMID 33961781]; PCDHGB4 (IntAct/BioGRID) [PMID 28514442, 33961781]; PCYT2 (IntAct/BioGRID) [PMID 21900206]; PIAS1 (BioGRID) [PMID 20966256]; PLEKHJ1 (IntAct/BioGRID) [PMID 21900206]; POLB (BioGRID) [PMID 31963223]; POLR2A (BioGRID) [PMID 21406692]; POLR2C (BioGRID) [PMID 21406692]; POLR2H (BioGRID) [PMID 21406692]; POPDC2 (BIND) [PMID 15688037]; PTPRG (BIND) [PMID 15688037]; PXK (BIND) [PMID 15688037]; RARB (BIND) [PMID 15688037].
DNMT3B interacts with RBBP4 (BioGRID) [PMID 23708667]; RBBP7 (BioGRID) [PMID 23708667]; RBMS3 (BIND) [PMID 15688037]; RBSN (BIND) [PMID 15688037]; RELA (BioGRID) [PMID 24952347]; RIGI (BioGRID) [PMID 32513696]; RPL23A (BIND) [PMID 15688037]; RPS10 (IntAct/BioGRID) [PMID 21900206]; RTF1 (BioGRID) [PMID 21406692]; SCHIP1 (BIND) [PMID 15688037]; SETDB1 (IntAct/BioGRID/HPRD) [PMID 16682412]; SGO1 (IntAct/BioGRID) [PMID 26496610]; SHQ1 (BIND) [PMID 15688037]; SIN3A (BioGRID/HPRD) [PMID 15148359, 16331260]; SIRT1 (IntAct/BioGRID) [PMID 22094255, 27728808]; SMARCA5 (BIND/BioGRID/HPRD) [PMID 15120635, 15148359]; SMC2 (BioGRID) [PMID 15148359]; SMC4 (BioGRID) [PMID 15148359]; SNHG1 (BioGRID) [PMID 37052262]; SPI1 (BioGRID/HPRD) [PMID 16331260]; SSR3 (BIND) [PMID 15688037]; SUMO1 (BIND/IntAct/BioGRID/HPRD) [PMID 11735126]; SUV39H1 (BioGRID/HPRD) [PMID 15120635]; SUZ12 (IntAct/BioGRID) [PMID 22094255]; TADA3 (BIND) [PMID 15688037].
DNMT3B interacts with TCL1A (BioGRID) [PMID 33961781]; TDG (BioGRID) [PMID 18452947]; TGFBR2 (BIND) [PMID 15688037]; TM4SF4 (BIND) [PMID 15688037]; TOPBP1 (BIND) [PMID 15688037]; TREX1 (BIND) [PMID 15688037]; TRIM28 (BioGRID) [PMID 22055183]; TSC22D1 (IntAct/BioGRID) [PMID 21900206]; TWIST1 (IntAct) [PMID 22056872]; UBC (IntAct) [PMID 24001151]; UBE2I (BIND/IntAct/BioGRID/HPRD) [PMID 11735126]; UBE2W (IntAct/BioGRID) [PMID 21900206]; UGGT1 (IntAct/BioGRID) [PMID 26496610]; UHRF1 (IntAct/BioGRID) [PMID 19798101, 22064703, 36458887]; UHRF2 (BioGRID) [PMID 22064703]; VHL (BIND) [PMID 15688037]; WARS1 (IntAct/BioGRID) [PMID 21900206]; ZBTB18 (HPRD) [PMID 11350943]; ZBTB24 (BioGRID) [PMID 30085123]; ZBTB7A (BioGRID) [PMID 23658227]; ZFP57 (BioGRID) [PMID 22055183]; ZHX1 (IntAct) [PMID 17303076].
DNMT3B is in a complex with BAZ2A (CORUM) [PMID 16085498]; DNMT1 (CORUM) [PMID 16085498]; DNMT3L (IntAct/CORUM) [PMID 14681455, 15105426, 17713477, 25383530, 27768276, 32083663 and 1 more]; HDAC1 (CORUM) [PMID 15148359, 16085498]; KIF4A (CORUM) [PMID 15148359]; SETDB1 (CORUM) [PMID 16682412]; SIN3A (CORUM) [PMID 15148359]; SMARCA5 (CORUM) [PMID 15148359]; SMC2 (CORUM) [PMID 15148359]; SMC4 (CORUM) [PMID 15148359].